# acetyl-CoA C-acyltransferase activity

Organism: Sus scrofa
Source: Gene Ontology annotations
Aspect: molecular function
Evidence codes: IEA electronic annotation

Catalysis of the reaction: acyl-CoA + acetyl-CoA = CoA + 3-oxoacyl-CoA.

Genes annotated directly (3):
- ACAA1 (acetyl-CoA acyltransferase 1): enables, IEA
- ACAA2 (acetyl-CoA acyltransferase 2): enables, IEA
- HADHB (hydroxyacyl-CoA dehydrogenase trifunctional multienzyme complex subunit beta): enables, IEA

Further genes annotated to more specific terms (3):
ACAT1, ACAT2, P14610

Identifier: GO:0003988
Synonyms: 2-keto-acyl thiolase activity; 3-ketoacyl coenzyme A thiolase activity; 3-ketoacyl-CoA thiolase activity; 3-ketothiolase activity; acetoacetyl-CoA beta-ketothiolase activity; acetyl-CoA acyltransferase activity
Parent terms: is a acyltransferase activity, transferring groups other than amino-acyl groups
Child terms with annotated genes: acetyl-CoA C-acetyltransferase activity (6)
